Gene list: Syndactyly type 1
Species: Homo sapiens
Database: Enrichr library Rare Diseases GeneRIF Gene Lists
Set type: genes associated with a disease
Resource: https://www.ncbi.nlm.nih.gov/gene/about-generif

Genes (38):
ALPL, ANOS1, BGLAP, CACNA1C, CACNA1D, CBL, CDAN1, COL1A1, COL3A1, DKK1, ERBB2, FBLN1, FGF10, FGF2, FGF9, FGFR1, FGFR2, FGFR3, FOSL1, GJA1, GLI3, HOXD13, IFT38, IHH, IKZF1,
KCNJ2, KRT74, LMBR1, NEK1, PTBP2, RUNX2, SHH, SMOC1, SOST, SP7, STK36, TCF12, TWIST1
